Nitratidesulfovibrio vulgaris str. 'Miyazaki F': curated Gene Ontology annotations
Source: UniProt-GOA
Evidence codes: EXP inferred from experiment; ISS sequence or structural similarity

glycerol metabolic process (biological process, GO:0006071)
- glpK (Glycerol kinase): involved in, ISS

glycerol kinase activity (molecular function, GO:0004370)
- glpK: enables, ISS

phosphopyruvate hydratase activity (molecular function, GO:0004634)
- eno (Enolase): enables, EXP PMID:14746912
